Disease: Waardenburg syndrome type 2A
Species: Mus musculus
Database: Rat Genome Database disease ontology annotations
Description: A Waardenburg syndrome characterized by pigmentary abnormalities of the hair, skin, and eyes, congenital sensorineural hearing loss, and absence of lateral displacement of the inner canthus of each eye that has material basis in heterozygous mutation in the MITF gene on chromosome 3p13.
Identifier: DOID:0110950
Synonyms: Waardenburg syndrome, type IIA; Waardenburg syndrome without dystopia canthorum; WS2A
Parent terms: is a digenic disease; is a Waardenburg Syndrome Type 2
Evidence codes: IAGP association of genotype and phenotype; ISO sequence orthology

Genes annotated directly (1):
- Mitf (melanogenesis associated transcription factor): IAGP from MouseDO; ISO from CTD; ISO from OMIM; 1 more
